# ALPHA-TOCOPHEROL

Organism: Homo sapiens
Source: DGIdb

Targets (11):
- APOB (apolipoprotein B): NCI
- BCL2 (BCL2 apoptosis regulator): NCI
- CCN2 (cellular communication network factor 2): NCI
- CCND1 (cyclin D1): NCI
- CXCR2 (C-X-C motif chemokine receptor 2): NCI
- DDIT3 (DNA damage inducible transcript 3): NCI
- GSTP1 (glutathione S-transferase pi 1): NCI
- MAPK8 (mitogen-activated protein kinase 8): NCI
- PLTP (phospholipid transfer protein): NCI
- TGFB1 (transforming growth factor beta 1): NCI
- XRCC1 (X-ray repair cross complementing 1): NCI
